Cell type: Basal cells, Lung
Species: Homo sapiens
Database: singleCellBase
Subtypes: ALVEOLAR 7
Papers: Phenotype molding of stromal cells in the lung tumor microenvironment | Proliferating SPP1/MERTK-expressing macrophages in idiopathic pulmonary fibrosis | Single-cell analysis reveals fibroblast heterogeneity and myofibroblasts in systemic sclerosis-associated interstitial lung disease | Single-cell connectomic analysis of adult mammalian lungs | In Vitro and In Vivo Development of the Human Airway at Single-Cell Resolution
Tissue: Lung

Markers, PMID 29988129 (6):
FHL2, SYT8, KRT17, KRT5, IGFBP6, MMP1

Markers, PMID 31221805 (1):
KRT5

Markers, PMID 31405848 (1):
KRT5

Markers, PMID 31840053 (1):
KRT5

Markers, PMID 31840053 (1):
- KRT5 (keratin 5)

Markers, PMID 32109386 (46):
- ADH7 (alcohol dehydrogenase 7 (class IV), mu or sigma polypeptide)
- AQP3 (aquaporin 3 (Gill blood group))
- ARL4D (ARF like GTPase 4D)
- ATF3 (activating transcription factor 3)
- BHLHE40 (basic helix-loop-helix family member e40)
- CALML3 (calmodulin like 3)
- CAPNS2 (calpain small subunit 2)
- CD9 (CD9 molecule)
- CSTA (cystatin A)
- DLK2 (delta like non-canonical Notch ligand 2)
- EGR1 (early growth response 1)
- F3 (coagulation factor III, tissue factor)
- FOS (Fos proto-oncogene, AP-1 transcription factor subunit)
- FOSB (FosB proto-oncogene, AP-1 transcription factor subunit)
- GJB2 (gap junction protein beta 2)
- HCAR2 (hydroxycarboxylic acid receptor 2)
- HCAR3 (hydroxycarboxylic acid receptor 3)
- HSPB1 (heat shock protein family B (small) member 1)
- IGFBP2 (insulin like growth factor binding protein 2)
- IGFBP3 (insulin like growth factor binding protein 3)
- IL33 (interleukin 33)
- JUN (Jun proto-oncogene, AP-1 transcription factor subunit)
- JUNB (JunB proto-oncogene, AP-1 transcription factor subunit)
- KLF5 (KLF transcription factor 5)
- KRT13 (keratin 13)
- KRT15 (keratin 15)
- KRT19 (keratin 19)
- KRT5 (keratin 5)
- LMNA (lamin A/C)
- LSP1 (lymphocyte specific protein 1)
- MIR205HG (MIR205 host gene)
- MPZL2 (myelin protein zero like 2)
- MYC (MYC proto-oncogene, bHLH transcription factor)
- PERP (p53 apoptosis effector related to PMP22)
- PKP1 (plakophilin 1)
- PL
- PLP2 (proteolipid protein 2)
- PNCK (pregnancy up-regulated nonubiquitous CaM kinase)
- RPLP1 (ribosomal protein lateral stalk subunit P1)
- S100A2 (S100 calcium binding protein A2)
- SERPINB5 (serpin family B member 5)
- SFN (stratifin)
- TACSTD2 (tumor associated calcium signal transducer 2)
- TP63 (tumor protein p63)
- ZFP36 (ZFP36 zinc finger CCCH-type)
- ZFP36L1 (ZFP36 like 1 zinc finger CCCH-type)

Markers, PMID 32692579 (1):
NGFR

Markers, PMID 33259798 (1):
KRT5
